Organism: Homo sapiens
Source: Enrichr library HuBMAP ASCTplusB augmented 2022
Set type: marker genes of a cell type
Resource: https://hubmapconsortium.github.io/ccf-asct-reporter/

Genes (103):
- ANKRD36BP2 (ankyrin repeat domain 36B pseudogene 2)
- TSHZ2 (teashirt zinc finger homeobox 2)
- CACNB4 (calcium voltage-gated channel auxiliary subunit beta 4)
- CDH7 (cadherin 7)
- PPP1R12B (protein phosphatase 1 regulatory subunit 12B)
- IGFL4 (IGF like family member 4)
- CCDC144BP (coiled-coil domain containing 144B, pseudogene)
- CNGB1 (cyclic nucleotide gated channel subunit beta 1)
- KLHL34 (kelch like family member 34)
- MAS1 (MAS1 proto-oncogene, G protein-coupled receptor)
- GALR1 (galanin receptor 1)
- CCDC62 (coiled-coil domain containing 62)
- AGBL4 (AGBL carboxypeptidase 4)
- METTL21EP (methyltransferase like 21E, pseudogene)
- C3orf49 (chromosome 3 open reading frame 49)
- ENOX1 (ecto-NOX disulfide-thiol exchanger 1)
- COL19A1 (collagen type XIX alpha 1 chain)
- POU5F2 (POU domain class 5, transcription factor 2)
- FPGT-TNNI3K (FPGT-TNNI3K readthrough)
- FRRS1L (ferric chelate reductase 1 like)
- SYNE1 (spectrin repeat containing nuclear envelope protein 1)
- MACROD2 (mono-ADP ribosylhydrolase 2)
- ILDR2 (immunoglobulin like domain containing receptor 2)
- MCF2L2 (MCF.2 cell line derived transforming sequence-like 2)
- NPFFR1 (neuropeptide FF receptor 1)
- ABCA9 (ATP binding cassette subfamily A member 9)
- GRIK2 (glutamate ionotropic receptor kainate type subunit 2)
- GPR155 (G protein-coupled receptor 155)
- ABRA (actin binding Rho activating protein)
- GLB1L3 (galactosidase beta 1 like 3)
- MGAT4C (MGAT4 family member C)
- DNAH6 (dynein axonemal heavy chain 6)
- SOX2_OT
- ZNF519 (zinc finger protein 519)
- CSMD1 (CUB and Sushi multiple domains 1)
- KCNB1 (potassium voltage-gated channel subfamily B member 1)
- HRK (harakiri, BCL2 interacting protein)
- SOX5 (SRY-box transcription factor 5)
- ARHGAP32 (Rho GTPase activating protein 32)
- ZNF483 (zinc finger protein 483)
- GABRG3 (gamma-aminobutyric acid type A receptor subunit gamma3)
- WDR17 (WD repeat domain 17)
- ANKRD45 (ankyrin repeat domain 45)
- CAPS2 (calcyphosine 2)
- ADRA1A (adrenoceptor alpha 1A)
- CDKL5 (cyclin dependent kinase like 5)
- MAGI2 (membrane associated guanylate kinase, WW and PDZ domain containing 2)
- TRMT9B (tRNA methyltransferase 9B (putative))
- SPATA6L (spermatogenesis associated 6 like)
- OPRM1 (opioid receptor mu 1)
- GXYLT1P3 (GXYLT1 pseudogene 3)
- DNAH7 (dynein axonemal heavy chain 7)
- FGF13 (fibroblast growth factor 13)
- ST8SIA1 (ST8 alpha-N-acetyl-neuraminide alpha-2,8-sialyltransferase 1)
- FAM153B (family with sequence similarity 153 member B)
- C8orf34 (chromosome 8 open reading frame 34)
- ENPP7P8 (ectonucleotide pyrophosphatase/phosphodiesterase 7 pseudogene 8)
- ZNF471 (zinc finger protein 471)
- PDZD9 (PDZ domain containing 9)
- RP11-226E21.4
- NEGR1 (neuronal growth regulator 1)
- GARNL3 (GTPase activating Rap/RanGAP domain like 3)
- XKR4 (XK related 4)
- RPS6KA5 (ribosomal protein S6 kinase A5)
- CCDC144CP (coiled-coil domain containing 144C, pseudogene)
- FAM228B (family with sequence similarity 228 member B)
- LHFPL5 (LHFPL tetraspan subfamily member 5)
- LRP2BP (LRP2 binding protein)
- CATSPER2 (cation channel sperm associated 2)
- SGCZ (sarcoglycan zeta)
- KPNA5 (karyopherin subunit alpha 5)
- CSMD3 (CUB and Sushi multiple domains 3)
- UNC13C (unc-13 homolog C)
- ATP10B (ATPase phospholipid transporting 10B (putative))
- FAM153CP (family with sequence similarity 153 member C, pseudogene)
- GCSAML (germinal center associated signaling and motility like)
- GPLD1 (glycosylphosphatidylinositol specific phospholipase D1)
- CCDC144A (coiled-coil domain containing 144A)
- SHC4 (SHC adaptor protein 4)
- ZNF493 (zinc finger protein 493)
- ANK3 (ankyrin 3)
- ZNF382 (zinc finger protein 382)
- PAK3 (p21 (RAC1) activated kinase 3)
- AC010980.2
- CCSER1 (coiled-coil serine rich protein 1)
- FILIP1 (filamin A interacting protein 1)
- UNC80 (unc-80 subunit of NALCN channel complex)
- RYR3 (ryanodine receptor 3)
- JAKMIP2 (janus kinase and microtubule interacting protein 2)
- CCDC30 (coiled-coil domain containing 30)
- GXYLT1P4 (GXYLT1 pseudogene 4)
- SLC24A4 (solute carrier family 24 member 4)
- BCO2 (beta-carotene oxygenase 2)
- PPARGC1A (PPARG coactivator 1 alpha)
- HOMER2 (homer scaffold protein 2)
- PRKN (parkin RBR E3 ubiquitin protein ligase)
- CFAP221 (cilia and flagella associated protein 221)
- DCHS2 (dachsous cadherin-related 2)
- NTRK3 (neurotrophic receptor tyrosine kinase 3)
- EML6 (EMAP like 6)
- PPP2R2B (protein phosphatase 2 regulatory subunit Bbeta)
- PCDH9 (protocadherin 9)
- FAM106A (family with sequence similarity 106 member A)

Gene list: Inh L3-5 VIP TAC3 - Brain
